Organism: Homo sapiens
Source: Human Reference Atlas ASCT+B tables
Organ: lymph node
References: Angel CE, Chen CJ, Horlacher OC, Winkler S, John T, Browning J, MacGregor D, Cebon J, Dunbar PR. Distinctive localization of antigen-presenting cells in human lymph nodes. Blood. 2009 Feb 5;1136:1257-67. https://doi.org/10.1182/blood-2008-06-165266. Epub 2008 Nov 5. PMID: 18987360; PMCID: PMC2687552.; https://doi.org/10.1182/blood-2008-06-165266; Nguyen TT, Schwartz EJ, West RB, Warnke RA, Arber DA, Natkunam Y. Expression of CD163 hemoglobin scavenger receptor in normal tissues, lymphomas, carcinomas, and sarcomas is largely restricted to the monocyte/macrophage lineage. Am J Surg Pathol. 2005 May;295:617-24. https://doi.org/10.1097/01.pas.0000157940.80538.ec. PMID: 15832085.; https://doi.org/10.1097/01.pas.0000157940.80538.ec; Egan C, Jaffe ES. Non-neoplastic histiocytic and dendritic cell disorders in lymph nodes. Semin Diagn Pathol. 2018 Jan;351:20-33. https://doi.org/10.1053/j.semdp.2017.11.002. Epub 2017 Nov 3. PMID: 29150219; PMCID: PMC5803315.

Gene markers (4):
- CD14 (CD14 molecule)
- CD4 (CD4 molecule)
- HLA-DRA (major histocompatibility complex, class II, DR alpha)
- ITGAX (integrin subunit alpha X)

Protein markers (14):
- DC-SIGN+
- CD206+
- CD169-
- CD11c+
- CD206+/-
- CD68+
- CD11b+
- CD14+
- CD163+
- CD14+/-
- CD169+
- CD4+
- CD209+
- MARCO+

Cell type: Macrophage, lymph node
Located in: Subcapsular Sinus; Primary Follicle; Paracortical Sinus; Medullary Sinus; Medullary Cord
